Gene list: Non-Classical Monocyte (id:475)
Species: Homo sapiens
Database: Enrichr library HuBMAP ASCT plus B augmented w RNAseq Coexpression
Set type: marker genes of a cell type
Resource: https://hubmapconsortium.github.io/ccf-asct-reporter/

Genes (100):
- AIF1 (allograft inflammatory factor 1)
- AOAH (acyloxyacyl hydrolase)
- BIN2 (bridging integrator 2)
- C1orf162 (chromosome 1 open reading frame 162)
- C3AR1 (complement C3a receptor 1)
- CCR1 (C-C motif chemokine receptor 1)
- CCR2 (C-C motif chemokine receptor 2)
- CCR5 (C-C motif chemokine receptor 5)
- CD163 (CD163 molecule)
- CD180 (CD180 molecule)
- CD300A (CD300a molecule)
- CD300C (CD300c molecule)
- CD300LB (CD300 molecule like family member b)
- CD300LF (CD300 molecule like family member f)
- CD53 (CD53 molecule)
- CD84 (CD84 molecule)
- CD86 (CD86 molecule)
- CD93 (CD93 molecule)
- CLEC10A (C-type lectin domain containing 10A)
- CLEC12A (C-type lectin domain family 12 member A)
- CLEC5A (C-type lectin domain containing 5A)
- CLEC7A (C-type lectin domain containing 7A)
- CSF1R (colony stimulating factor 1 receptor)
- CSF2RB (colony stimulating factor 2 receptor subunit beta)
- CSF3R (colony stimulating factor 3 receptor)
- CTSS (cathepsin S)
- CXCR2P1 (C-X-C motif chemokine receptor 2 pseudogene 1)
- CYBB (cytochrome b-245 beta chain)
- CYTH4 (cytohesin 4)
- DOK2 (docking protein 2)
- EVI2B (ecotropic viral integration site 2B)
- F13A1 (coagulation factor XIII A chain)
- FCER1G (Fc epsilon receptor Ig)
- FCGR2A (Fc gamma receptor IIa)
- FCGR2B (Fc gamma receptor IIb)
- FCGR2C (Fc gamma receptor IIc (gene/pseudogene))
- FCGR3A (Fc gamma receptor IIIa)
- FCN1 (ficolin 1)
- FGD2 (FYVE, RhoGEF and PH domain containing 2)
- FGL2 (fibrinogen like 2)
- FGR (FGR proto-oncogene, Src family tyrosine kinase)
- FPR1 (formyl peptide receptor 1)
- FPR2 (formyl peptide receptor 2)
- GAPT (GRB2 binding adaptor protein, transmembrane)
- HAVCR2 (hepatitis A virus cellular receptor 2)
- HCK (HCK proto-oncogene, Src family tyrosine kinase)
- HK3 (hexokinase 3)
- IGSF6 (immunoglobulin superfamily member 6)
- IL10RA (interleukin 10 receptor subunit alpha)
- ITGAM (integrin subunit alpha M)
- ITGAX (integrin subunit alpha X)
- ITGB2 (integrin subunit beta 2)
- JAML (junction adhesion molecule like)
- LAIR1 (leukocyte associated immunoglobulin like receptor 1)
- LCP2 (lymphocyte cytosolic protein 2)
- LILRA1 (leukocyte immunoglobulin like receptor A1)
- LILRB1 (leukocyte immunoglobulin like receptor B1)
- LILRB2 (leukocyte immunoglobulin like receptor B2)
- LILRB4 (leukocyte immunoglobulin like receptor B4)
- LRRC25 (leucine rich repeat containing 25)
- LST1 (leukocyte specific transcript 1)
- LY86 (lymphocyte antigen 86)
- LYZ (lysozyme)
- MNDA (myeloid cell nuclear differentiation antigen)
- MPEG1 (macrophage expressed 1)
- MS4A14 (membrane spanning 4-domains A14)
- MS4A4A (membrane spanning 4-domains A4A)
- MS4A6A (membrane spanning 4-domains A6A)
- MS4A7 (membrane spanning 4-domains A7)
- MYO1F (myosin IF)
- NCF1 (neutrophil cytosolic factor 1)
- NCF1B (neutrophil cytosolic factor 1B (pseudogene))
- NCF1C (neutrophil cytosolic factor 1C (pseudogene))
- NCF2 (neutrophil cytosolic factor 2)
- NCF4 (neutrophil cytosolic factor 4)
- NCKAP1L (NCK associated protein 1 like)
- NFAM1 (NFAT activating protein with ITAM motif 1)
- P2RY13 (purinergic receptor P2Y13)
- PARVG (parvin gamma)
- PECAM1 (platelet and endothelial cell adhesion molecule 1)
- PLEK (pleckstrin)
- PTPRC (protein tyrosine phosphatase receptor type C)
- RGS18 (regulator of G protein signaling 18)
- RNASE6 (ribonuclease A family member 6)
- SASH3 (SAM and SH3 domain containing 3)
- SIGLEC1 (sialic acid binding Ig like lectin 1)
- SIGLEC14 (sialic acid binding Ig like lectin 14)
- SIGLEC7 (sialic acid binding Ig like lectin 7)
- SIGLEC9 (sialic acid binding Ig like lectin 9)
- SIRPB2 (signal regulatory protein beta 2)
- SLA (Src like adaptor)
- SLC11A1 (solute carrier family 11 member 1)
- SPI1 (Spi-1 proto-oncogene)
- TAGAP (T cell activation RhoGTPase activating protein)
- TFEC (transcription factor EC)
- TIPE2 (TNF alpha induced protein 8 like 2)
- TLR8 (toll like receptor 8)
- TYROBP (transmembrane immune signaling adaptor TYROBP)
- VSIG4 (V-set and immunoglobulin domain containing 4)
- WDFY4 (WDFY family member 4)
